# germinal epithelium

Organism: Homo sapiens
Source: Harmonizome dataset TISSUES Text-mining Tissue Protein Expression Evidence Scores
Set type: tissue
Association: protein-tissue associations from automated text-mining of biomedical literature
Measurement: association by text-mining

Epithelium covering the embryonic genital ridges and the gonads that develop from them. (BRENDA Tissue and Enzyme Source Ontology, BTO_0004524)

Genes (311):
MUC5B, MUC16, MUC4, MUC1, KRT7, CFTR, MUC2, MUC6, MUC7, KRT20, TFF2, TP53, ESR1, PCNA, PGR, AQP12B, DEFB113, GAST, INHA, SLC26A9, ACP3, LDHC, C19orf33, MUC17, CD79A,
AQP3, TRO, ALPP, ALPG, ALPL, AR, LACRT, TFF3, DNAH8, CDX2, ATG101, KRT12, WT1, NFKBIZ, C6orf15, TROAP, DEFB4A, IVL, AQP5, CDH1, ESR2, CAMP, EGFR, DEFB1, HSD17B1P1,
UPK3A, BAG5, GTF2H2, TFF1, MMP2, LYZ, CD68, MMP9, GNRH1, SLC26A3, NDUFA8, DEFA6, ANO6, PTGS2, TTF1, ACSL5, AQP7, CMPK2, OVCA2, TLR3, SPINT2, FABP1, ST14, GBGT1, KRT3,
CA2, UPK1B, DNTT, ZNF253, BPIFA1, RETSAT, IGHV1-2, TJP1, SFTPA2, AQP11, RTP4, IGFBP1, TMLHE, CHGA, HSD3B1, IGFBP5, KRT14, MUC13, SPINT1, LTF, FN1, CLDN8, FLG, CLCA1, DEFB104B,
SHBG, IL1B, KRT18, FSHR, TMEM259, GALNT6, KRT8, CD4, RXRB, SERPINB11, BRI3, CASP3, SPRR1B, SPP1, FTL, COL7A1, PAX6, AQP8, LAP3, HRH2, SLC9A3, FTH1, CLCA4, MIB1, KRT13,
APCDD1, EPCAM, LAMB2, CDKN2A, BCL2, CLCA2, TGFB1, MMP7, ERBB2, PTGS1, LGR4, BRCA1, MED15, ATP4A, ERBB3, GNAT3, CCL20, P2RY2, TNF, ANKK1, KLF4, DKK2, SOD2, SPATA7, IFI30,
NCAM1, ABCG2, VIP, LCN1, DHRS3, ALB, IGF1, ICAM1, TAC1, AZIN1, SCGB1A1, ITGA6, GJA1, KRT5, SST, CD44, ODC1, LEAP2, SCNN1A, COL4A1, ERBB4, RIGI, NR0B1, ALDH9A1, LGALS3,
SFTPA1, PGC, MUC19, TSPO, CCND1, SEMA6B, LEF1, MKI67, NRAS, AQP4, TNC, DMRT1, MUC20, SYCP3, CA3, RMDN3, TNFSF10, ITGA2, HAVCR2, SALL2, KRAS, FBRS, TIMP1, CRABP1, GLB1,
PRSS8, MMP1, AQP12A, ELANE, ARHGEF1, GCG, TLR5, DPH1, CEACAM6, HSD17B2, EPYC, MUC12, CALB2, FCGBP, PRR4, SLC6A14, LDHB, THBS1, SDC1, DPP4, RSAD2, PRG2, WNK3, TLR2, DAB2,
FBXO5, PAEP, OCLN, CDH2, GALNT1, JAG1, PIGG, IL11RA, GUSB, CXCL10, SLC4A9, ENO2, RBP1, CLDN7, IFI44, CLDN14, CLDN1, SPRR1A, GHRL, KRTAP11-1, CLEC2B, WNT10A, ADM, PTGER4, CXCL8,
KRT4, NOS3, FTSJ1, SLC16A1, MATN2, CMA1, FOSL1, CDKN1A, HSD11B2, HRAS, COL18A1, CTSE, MUC3A, NOTCH1, CLEC3B, DSP, CCL4, CXCL11, CTSG, CAT, HTN1, NID1, BIRC5, TEN1, ATP12A,
RNASEH2A, CTNNB1, IHH, KRT19, MFGE8, GRP, DAZL, NANOS2, HAMP, ITGA3, MUC15, RAD17, NKX2-1, HGFAC, KLF5, IL1A, SCNN1G, KLK1, SLC39A6, BCOR, GSTZ1, KCNQ1, TLR4, SAFB, EREG,
ANO1, CLDN5, SLC12A1, AFP, PHYH, ITGB1, ARPP21, DNPH1, SMAD4, PAX2, S100G
